INHBA
Homo sapiens, miEAA, NPInter mature

microRNAs (22):
hsa-miR-10b-3p, hsa-miR-1297, hsa-miR-130a-3p, hsa-miR-130b-3p, hsa-miR-142-3p, hsa-miR-153-3p, hsa-miR-19a-3p, hsa-miR-19b-1-5p, hsa-miR-26a-2-3p, hsa-miR-26b-3p, hsa-miR-301a-3p, hsa-miR-301b-3p, hsa-miR-30a-3p, hsa-miR-30b-3p, hsa-miR-30c-1-3p, hsa-miR-30d-3p, hsa-miR-30e-3p, hsa-miR-31-5p, hsa-miR-3666, hsa-miR-4295, hsa-miR-4465, hsa-miR-454-3p
